DAPK3 (death associated protein kinase 3)
Homo sapiens, KEA3, mentha library

Content: binding partners from mentha

Interacting proteins (44):
CDKN1A, CNTRL, CDC37, TSG101, CEP170, CEP104, MYH9, PCM1, CHEK2, TP53, MYO19, SYNPO, GRB2, TCP10L, MDM2, AR, NEDD4L, TNFRSF8, PAWR, AATF, CDK2, RAD21, NINL, HSP90AA1, CEP128,
LIMA1, MYO5C, MYO18A, HSP90AB1, CAPZA2, PPP1CB, RPL34, IQGAP1, GPS2, FLNA, DAPK3, GRB14, PRKCZ, ULK1, MEAF6, AK3, KIF2B, UBE2D3, DAXX
